# regulation of heart looping (GO:1901207)

Organism: Homo sapiens
Source: miEAA, GO Annotations indirect mature

microRNAs (10):
hsa-miR-3190-5p, hsa-miR-3613-3p, hsa-miR-3675-3p, hsa-miR-3926, hsa-miR-4321, hsa-miR-4684-5p, hsa-miR-4781-5p, hsa-miR-548c-3p, hsa-miR-6771-3p, hsa-miR-744-5p
